# mmu-miR-763

Organism: Mus musculus
Source: DIANA-TarBase v9

Targets supported by HITS-CLIP (3):
- Topors (topoisomerase I binding, arginine/serine-rich)
- Nup98 (nucleoporin 98)
- Plec (plectin)
